Gene set: adaxial cell
Species: Danio rerio
Database: FishEnrichr library Phenotype GeneRIF Predicted zscore
Set type: genes predicted for the term from their co-expression with genes already linked to it

Genes (108):
dld, fgf3, serpinh1b, itga5, fzd2, vangl2, il6st, ltbp3, gna12a, klf6a, jam3b, mmp14a, fbn3, yap1, lama5, lfng, pcdh18b, efemp2a, fgfr1a, plod1a, rasl11b, spry4, pard6gb, mdka, foxc1a,
mmp15a, myh10, sulf1, lamb1a, mmp2, ednraa, ptgs2a, cdh5, amotl2a, col18a1a, gli2b, gpc4, foxc1b, mmp14b, nog1, dusp6, wnt5b, itgb1a, tcf21, vclb, ctsk, ptch2, trpv4, cdon, hes1,
znf503, smo, boc, tbx18, col12a1b, tbx2b, erbb2, itga8, prdm5, serpine1, kitlga, creb3l2, meis1b, akt2, cers2b, cemip2, cdh2, id1, wls, sdc2, smad1, ybx1, igf2b, crabp2b, adgra2,
tgfb1a, pkd2, cnn2, sox9a, pdgfra, myo1cb, arf1, piezo1, nrarpa, krt8, gli2a, aplnra, pdgfrb, fzd7a, net1, ajuba, dlx3b, slit3, hoxb4a, ephb4b, hey1, adgrg6, notch1b, angptl2b, sox11a,
frem1b, ackr3b, dpt, igf2bp1, kdm6ba, hmcn2, flncb, fgfr2
